Transcription factor: ATOH1 (atonal bHLH transcription factor 1)
Species: Homo sapiens
Database: TransmiR v3, ChIP-seq

Level 1: binding at a predicted promoter (6):
hsa-mir-3179-4, hsa-mir-6801, hsa-mir-3679, hsa-mir-3666, hsa-mir-6080, hsa-mir-4759
